GO term: microtubule anchoring at mitotic spindle pole body
Species: Candida dubliniensis CD36
Database: Gene Ontology annotations
Description: Any process in which a microtubule is maintained in a specific location in a cell by attachment to a mitotic spindle pole body. Microtubules attach to spindle pole bodies at the minus end.
Identifier: GO:1990810
Parent terms: is a microtubule anchoring at spindle pole body; is a microtubule cytoskeleton organization involved in mitosis; part of mitotic spindle assembly
Aspect: biological process
Evidence codes: IEA electronic annotation

Genes annotated directly (1):
- KAR3 (Kar3p): acts upstream of or within, IEA
